hydrolase activity, acting on carbon-nitrogen (but not peptide) bonds, in linear amidines
Candida parapsilosis CDC317, Gene Ontology annotations

Catalysis of the hydrolysis of any non-peptide carbon-nitrogen bond in a linear amidine, a compound of the form R-C(=NH)-NH2.

Identifier: GO:0016813
Parent terms: is a hydrolase activity, acting on carbon-nitrogen (but not peptide) bonds
Aspect: molecular function
Evidence codes: IEA electronic annotation

Genes annotated directly (3):
- AFP99 (Afp99p): enables, IEA
- CAR1 (arginase): enables, IEA
- CPAR2_407270 (uncharacterized protein): enables, IEA
